Organism: Homo sapiens
Source: Enrichr library Rummagene signatures
Set type: gene sets mined from supplementary tables of open-access papers
Resource: https://rummagene.com/

Labelled up (158):
AK3, APLP2, APOD, ARRDC3, ATF4, ATP1A1, ATP2B1, AZGP1, B3GNT7, BIRC3, BMP2, BRI3, CAVIN1, CCL20, CCN5, CD44, CD55, CD82, CD9, CEBPB, CEBPD, CHI3L1, CLMP, COCH, CP,
CSF1, CSF3, CXCL1, CXCL2, CXCL3, CXCL5, CXCL6, CYP1B1, DCN, DUSP1, DYNLL1, ECRG4, ELF3, ELL2, EPS8, ESM1, EVA1B, FGFR1, FHL1, FN1, FRZB, FST, G0S2, GNAI2, GPX3,
H1-2, HDGF, HSD11B1, ICAM1, ID2, IER3, IER5, IFNGR2, IL6, ITPRIPL2, KCNMA1, KMT2E, LAMB3, LCN2, LGALS3, LPAR1, LPP, LRP10, MAP2K2, MAP4K4, MAST4, MBD2, MEDAG, METRNL, MFGE8,
MMP1, MMP3, MT-ATP6, MT-CO3, MT-ND1, MT-ND2, MT-ND4, MT-ND5, MTURN, NFKBIA, NFKBIZ, NIBAN1, NOS2, NOVA1, NRP2, NT5E, NUCKS1, ODC1, OGFRL1, P3H2, PDE4B, PDK4, PHC2, PLA2G2A, PNRC1,
PPP1R14B, PPP1R3C, PRELP, PTGDS, PTP4A2, PTPN12, PTX3, QKI, RAB21, RAB32, RASSF8, RFLNB, RGCC, ROCK1, RPL13A, RPL23, RPL27A, RPS11, RPS2, RPS20, RYK, S100A16, S100A9, SAA1, SAA2,
SAMD4B, SAT1, SAV1, SDCBP, SERPINA1, SERPINE2, SERTAD2, SLC39A14, SLC7A2, SLPI, SMS, SOCS3, SOD2, SOX9, SRSF9, TAF10, TENT5A, TFPI, TMSB4X, TMX4, TNFAIP2, TNFAIP6, TNFAIP8, TNFRSF11B, TNIP1,
TRH, TXNIP, UBE2M, WTAP, YBX3, YWHAH, ZFP36L1, ZFP36L2

Gene list: PMC8858629-CTM2-12-e702-s004.xlsx-IC UP-gene
Study: PMC8858629
